Organism: Danio rerio
Source: Alliance of Genome Resources disease annotations
Evidence codes: IEA electronic annotation

Associated genes (1):
- rac2 (Rac family small GTPase 2): implicated via orthology, IEA based on RAC2 (Hsa)

Disease: immunodeficiency 73c with defective neutrophil chemotaxis and hypogammaglobulinemia
A combined immunodeficiency characterized by onset of recurrent infection in early childhood, impaired neutrophil chemotaxis, decreased B cells, hypogammaglobulinemia, and other variable features that has material basis in homozygous or compound heterozygous mutation in the RAC2 gene on chromosome 22q12.
Identifier: DOID:0112062
Synonyms: IMD73C; immunodeficiency 73C
Parent terms: is a autosomal recessive disease; is a combined immunodeficiency
